Transcription factor: PRDM16 (PR/SET domain 16)
Species: Homo sapiens
Database: ChEA3 tissue library, retina
Content: genes co-expressed with the factor in samples of this tissue

Co-expressed genes (300):
ABCA2, DAAM2, MYRF, CLDN19, VGLL4, GSX2, NHERF1, LIPE, STIM1, TPRN, PTK2B, ABR, SHISA5, PLXNB3, SERPINF2, BMF, DUSP4, SLC2A1, MITF, MFRP, SLC4A2, COL8A2, PLTP, TMEM151A, RFTN1,
CYP27A1, SOSTDC1, SPNS2, H6PD, ST3GAL4, SLC45A2, PPFIBP2, LHFPL6, MAN2A1, SFRP5, NAGLU, TMEM255A, SLC2A12, ERF, ABHD4, DIPK1A, PDPN, SOX10, DVL3, PIP5K1C, TNFRSF14, NFIX, TMEM109, TYR, SCARB1,
CD276, PSKH1, SLC7A8, DHRS3, GULP1, BMP7, SDC2, AKT2, LGALS3BP, ITPKB, HAND2, NPC2, PLD5, CDH3, LRRN2, CLIC3, SERPINF1, CBX3P7, SLC13A3, TMEM98, PMEL, EPB41L4B, ACY1, SLC19A1, PAK4,
PLCD1, NANOS1, FCGRT, GPR143, IL17RD, ATP13A1, KCNQ4, CDK18, FGFRL1, BAIAP2, PRSS33, IL17RE, VPS18, CRISPLD1, SPNS3, TMEM164, FLRT3, PRMT6, FAM234A, ACOX2, TSPAN10, VASN, TTLL4, TFEB, TMEM51,
STRIP2, ASAP3, LCN12, UNC13D, TSPAN15, TMEM191A, HACL2, CRB3, RPRM, GRAMD4, REEP5, CLCN2, TMEM139, ITGB4, TMEM235, CA9, BTC, FOLR1, TEX2, AC007325.2, TRIM47, TSKU, CARNS1, ABCB9, SLC29A4,
CSF1R, TOM1, KLHL21, DHCR7, SLC5A6, TMEM179B, ENTPD8, TPD52L1, PYGM, COLEC12, CIC, CPZ, KLK11, CDKN1C, TMEM205, ALDH9A1, NOG, ADAMTSL4, PTGDS, DENND1C, RGS14, ZNF511-PRAP1, TRPV4, PI4K2A, RENBP,
RTKN, ZDHHC1, MOCS1, NLRX1, RAB38, ABHD14B, TMEM125, ZMYND15, STK24, ZBED3, TRPC4, ATRAID, RHOBTB2, KATNA1, ALG12, CYB5R2, LMF1, NUCB1, SLC30A10, SNRPGP3, TMEM86A, PODNL1, SEMA4A, CST3, IDH2,
ENPP2, SPNS1, STIM2, GSTA1, CHID1, GSTK1, BAIAP2L2, LINC03040, ARHGEF3, DPP7, PLXND1, IGFALS, PIGS, CHADL, DHRSX, SLC35E4, ANAPC2, SEMA3B, GLMP, KLHDC8B, ASPG, CDHR5, ABCD1, TMEM191B, PRR5,
SPG21, PLEKHG6, CSTB, HACD1, SLC4A4, GSTP1, LPCAT3, BACE2, RDH5, SSNA1, ZBTB47, ANGPTL2, OCA2, G6PC3, GPAA1, TMEM64, GAS2L1P1, HEXA, CDO1, MAN1C1, PRKCQ, ARAF, C14orf180, SLC16A14, TMEM184B,
SSH3, EEIG1, TXNDC11, CLIC6, RP11-3K24.1, ALDH3B1, CERS1, CTSD, FAM174B, TM7SF2, SYTL3, TYRP1, LRCOL1, SPATA20, ARHGAP1, GDF1, TSC22D4, SNTA1, DOK7, APLP1, EXTL3, FZD8, WBP1L, DNAJC4, ASB12,
PIK3R2, SLC26A7, PLXNB2, CTNNAL1, LRRC1, TREX1, WDR81, ADRA2C, COL9A3, ISOC2, CNPY3, ERMN, CYB5D2, BET1L, LRRC20, RAB27A, SLC24A5, TBC1D2B, SIRT2, AC005682.6, SMIM1, HSD17B14, ATP5PBP5, TMEM35B, RNF128,
SLC16A8, SERPINE3, PAK6, MFAP3L, PLK5, FEZ2, INPP5K, IFTAP, C17orf107, CD79B, CPVL, FAM178B, ALDH4A1, ADSS1, ADAM15, DSC1, MUL1, FAM13A, HIGD2A, C8orf88, LARGE2, SCAMP2, TMEM147, GBGT1, TBC1D13
